# DNA geometric change (GO:0032392)

Organism: Caenorhabditis elegans
Source: WormEnrichr library GO Biological Process 2018
Set type: genes annotated to a Gene Ontology biological process

Genes (13):
- K02F3.12 (Putative ATP-dependent DNA helicase Q1)
- him-6 (RecQ-like DNA helicase blm-1)
- pif-1 (ATP-dependent DNA helicase;ATP-dependent DNA helicase PIF1)
- rtel-1 (Regulator of telomere elongation helicase 1 homolog)
- C08F8.2 (ATP-dependent RNA helicase SUV3 homolog, mitochondrial)
- rha-1 (ATP-dependent RNA helicase A;RNA helicase)
- C11G6.2 (ATP-dependent DNA helicase)
- rad-50 (DNA repair protein rad-50;Zinc-hook domain-containing protein)
- Y116F11A.1 (ATP-dependent DNA helicase)
- wrn-1 (ATP-dependent helicase wrn-1)
- smrc-1 (SWI/SNF-related matrix-associated actin-dependent regulator of chromatin subfamily A-like protein 1 homolog)
- chl-1 (ATP-dependent DNA helicase chl-1)
- rcq-5 (ATP-dependent DNA helicase)
